Organism: Bos taurus
Source: Gene Ontology annotations
Aspect: biological process
Evidence codes: IEA electronic annotation

Genes annotated directly (1):
- GDF9 (growth differentiation factor 9): involved in, IEA

Further genes annotated to more specific terms (1):
CSN1S1

GO term: regulation of progesterone secretion
Any process that modulates the frequency, rate or extent of progesterone secretion.
Identifier: GO:2000870
Parent terms: is a regulation of female gonad development; is a regulation of steroid hormone secretion
Regulates: regulates progesterone secretion
Child terms with annotated genes: positive regulation of progesterone secretion (1)
